Organism: Homo sapiens
Source: Harmonizome dataset JASPAR Predicted Human Transcription Factor Targets 2025
Set type: transcription factor
Association: target gene-transcription factor associations predicted using known transcription factor binding site motifs
Measurement: association by computational motif search

Genes (2500):
ASPHD2, SLC39A13-AS1, H3C7, H4C15, RPS6KA2, P2RY8, ZBED1, DHRSX, PNKD, COLEC11, H2BC4, LTA, GLRX3, SLC19A1, IL3RA, MLXIPL, PPP2R3B, CHORDC1, LTBP4, SNAP47, RNASE1, CDPF1, PROC, UPP1, SMOX,
NLRX1, NPIPB2, SNRPD2, CYP3A7-CYP3A51P, FYCO1, CLDN15, ALOX15B, PLCXD1, NPRL2, RNF10, ACSBG2, RAB43, UBL4A, ZNF165, ZSCAN1, FAM167B, PDCD2L, P2RY2, AK1, GHR, CSTB, ANLN, PLIN4, ZNF786, CD79A,
GPATCH4, SCART1, SPNS1, GML, RDH13, ISY1-RAB43, ANK3, RPS7, NOTCH2NLB, SLC6A20, RIMBP2, MAP3K21, WDFY1, IDH3B, FAM240A, EXOC7, GHITM, MDH2, SYT12, KLK6, SLC23A1, ANKRD61, ELMO3, OSBPL1A, NDRG4,
BCL2L15, TMEM95, EIF5AL1, TMEM260, FGD2, AIFM2, PDE4C, CORO7-PAM16, INAFM1, ANPEP, ZFYVE16, ZNF606-AS1, CYP4F3, ZNF121, PCDHB11, MED7, CD209, CES2, KRTAP5-1, RORA, FGFRL1, GNA15, TTR, TEKT4, YJU2,
MARK4, RAD54L, ANKRD30A, SND1, CHAMP1, GOLGA7B, KAT8, NANOGNB, PHLPP1, CPOX, SYT8, GBP1, MAMSTR, RPL36, LTBP3, TCF7L2, CHMP6, SLC4A7, SBDS, IPO5, GIPR, PFAS, SNX29, LRIF1, TSPAN15,
ASMT, CADPS, GIMAP8, NBPF10, HEXA, PPEF1, KCNH8, NOD1, GKN1, MFN2, TIPE2, TNFAIP8L2-SCNM1, SEC14L2, LY96, TOP6BL, FAM234A, WWC1, PAQR8, SMAD3, MMAB, KIF15, TMEM213, VRK2, ARSF, FAM90A1,
LMNB1, PMAIP1, RIPK2, IGFBP2, PEMT, MRPL30, ARL17B, PSPN, CS, POC1B-GALNT4, OPN1MW3, ZNF260, TIMM23, TIMM23B, LGALS13, MAGOHB, ALKAL1, GPX7, KRTAP5-4, DCTPP1, ZNF735, C1QA, ZNF835, BUB1B-PAK6, ATP1A4,
PRDM11, TSNAX-DT, TOX4, INHBC, SULT1C4, FCGRT, KRTAP10-11, DYNC1I2, ISG20L2, C1QTNF1, EXD1, MSL2, PSAT1, RPL37A, PEX16, CD302, GPBAR1, FLOT2, MPZ, NFAM1, RNASEH1, CYB561D2, PPP3CA, TAF11L7, FAM25G,
HES2, ESPN, WRAP53, KRT24, NLRP10, PRAMEF20, ZP3, DYNLRB1, GJC3, FLII, TANK, IAH1, NPM2, FCRLA, OR13D1, CRYBB1, LRRC53, AGTRAP, CWH43, KCTD19, LRRC36, BRD9, TRIP13, ZNF628, ANKLE1,
COL21A1, MAPK14, RAP1B, LNCOG, SPDYE14, MRPL13, PSEN2, TPX2, PAK1IP1, PDHX, GON7, MFN1, OCEL1, NFIX, SLC16A11, ZNF346, UIMC1, EMILIN1, KCNU1, WDR5, NLRC5, EDARADD, CCR8, TMEM82, SERBP1,
ARL14EPL, MTHFD1L, RPS8, CLDN25, ENO2, TNFSF12, INAVA, CIAO2B, PXMP2, KBTBD12, WEE2, RPL36A-HNRNPH2, BTK, RPL36A, ABRAXAS1, ZNF559-ZNF177, CD300LF, NBPF3, TMEM92, DERL3, GNPDA1, LOXHD1, NKX6-3, GOLGA3, SPATS2,
NASP, ZNF559, PRDX5, VSIG10L, H2AC11, APOA5, SCNN1B, CORO1A, MRPS14, MIURF, SERPINF1, MYL5, ZFPM1, ZNF34, MYBL1, FAM236B, LOC101928965, DPPA5, ZNF335, CMA1, CLDN23, SPINT4, RASA4, RASA4B, TXN2,
TTC39A, ITM2B, FER1L6, OR11L1, MRPS34, ZNF416, TPST2, ZNF441, PGLYRP1, DOK3, PLSCR3, ARFGAP2, ITPRIPL1, PITHD1, ITM2A, LAYN, PARVG, SLC29A2, RBM25, RABGGTB, MTG1, ARL9, RAB39B, CREB3L4, ZNF276,
SLC7A5, ZSCAN10, SSPN, DNAAF3, XIRP2, CTPS2, POU5F1B, ASB7, SCFD2, TFF1, FAM236A, MYADML2, DHTKD1, OR2Z1, CLDN20, MT1F, AKR1B10, TBC1D23, PRR13, CEMIP2, PRAMEF26, VPS72, GMEB1, CFHR1, MPG,
PRR20E, CPLX2, CLEC12B, BZW2, MAGT1, RNF43, DACT1, CCDC73, NUP85, ZNF90, BAHD1, CLDN7, LRRC37A3, ZNF66, UROS, RCC1, CTPS1, CTRC, SH2D1A, MDM4, IKZF4, ODF2, BPNT1, NLGN3, ARL4D,
SPDYE5, LAMTOR4, RBM3, CCDC9, GPR160, NPIPB6, TELO2, SEC61G, RPH3AL, MT1E, WDR31, STIP1, CPAMD8, SPATA31A3, KRTAP5-11, ZSCAN12, KRTAP5-2, CHMP4B, SAYSD1, GABRA5, RIOX1, SPDYE13, PDAP1, ACP5, TMC7,
KLK13, MRPL45, EVL, DAND5, CCZ1B, TARP, NOP58, PLEK, UGT1A6, XKR8, EEF2K, PCARE, LRR1, TPGS1, CTC1, KLHL35, DUXA, DGAT2L6, ACP4, MGST2, IQCK, RNF7, ACADL, MYO3B, MT3,
HSD17B12, KLC4, TMEM278, PSMB6, PVR, PLET1, ITGB4, ZNF782, NECAP2, TEX38, LNC-LBCS, CCL25, NHERF1, IRAK2, ATP6V0E1, GGA2, KDM4C, CD300E, ADRM1, P2RX4, F2RL3, ZNF696, TAC4, CFHR3, GLOD5,
PRMT1, KCNN4, GCN1, UTRN, COPS2, GALK2, FASN, SH2D5, CNNM3, KIF22, HMGXB3, FAM120C, PAPSS1, KANK1, RIN2, SLAMF1, TIPRL, EXOSC4, ZNF471, ARPC4-TTLL3, RHD, PRKD2, RFLNB, VPS52, RPS18,
DLL4, LMO2, CARD16, LZTR1, ASPH, LOXL1, CTDP1, PLEKHB1, NUBP2, PCMTD2, UAP1L1, TIMM8A, MMP24OS, STAT5B, ATP1B1, TREX1, NRK, SF3A2, CELA2B, SLC7A8, TBC1D8, CNOT11, PAPSS2, HAGHL, NOL12,
SLC38A3, ERICH4, KLK8, MCC, SIGLEC11, FAM237A, CERS6, PCDH20, ATP5F1D, TEX13B, LMNTD2, SCN1A, LGALS7B, ANXA8L1, LILRA6, ZMYM1, LAPTM4B, CRYL1, PMM1, GPHB5, CCDC188, PHF19, PAQR5, SH3GLB1, RHOD,
CASP7, HLF, DAPL1, CTRB2, ACKR5, RHBG, KRTAP4-6, ADORA2A, LHFPL3, ACER1, MPP3, ARHGAP24, SLC34A2, MIA, HORMAD2, SFR1, LMAN1, BOLA2B, RBM8A, ARMCX5, NDUFB1, LGALS12, GSDMC, ZFAND6, CDK5R2,
SH3BP5, CCN5, BORCS7, NPIPB15, C8B, SCAMP4, NOL6, ZRANB2, SLC34A1, L3MBTL2, SLC6A16, CPSF2, ITGB2, IFRD2, DCAF8L1, IQGAP3, FBXO48, ARHGAP22, DHX8, FCER2, SOCS5, ZNF490, TSPAN32, PDZK1IP1, FMOD,
LITAFD, PGAM4, EFNA4, EFNA4-EFNA3, PRAMEF7, CACHD1, SHMT1, SPRY2, NUP160, PCCA, KIF1C, CUL7, LTBR, CSE1L, TRIM56, SLC25A37, LMAN2, FSD1L, CD200R1, MEIG1, RBL1, MOSPD3, TMPRSS4, SLC4A2, UBL5,
FBXL12, RNF138, AADACL3, TVP23C-CDRT4, MAST3, VPS4A, GMNN, TMEM156, MLST8, NLRP2B, BICRA, MAIP1, ZNF157, LLGL2, KCNK6, MORN1, SIRT6, ANKRD24, COG8, NME6, UTP25, RPSA2, GSTT2, GABPB2, ZFP30,
KRT34, CCM2L, SCN1B, DEFB103B, LIFR, FBXO7, PPP4R3C, GUCY2C, CNKSR1, CLN5, HNRNPCL4, MPV17L, ACTRT3, SLC4A3, GON4L, SOX13, CCDC57, BTBD16, CAB39, USP19, OSGEPL1, ANXA1, ACOT4, RASSF3, NCALD,
ATG4C, CHADL, LIN37, ABHD18, DNAJC7, PDE11A, RNASE7, ZAR1L, DPP4, EHD2, IDO1, CLEC7A, CDC23, MRPL35, MIIP, PCDHGB4, TMEM45B, PNLIP, VSIG2, TMEM185B, POLE, MIER1, DNAI4, CNOT10, CDC42EP2,
THUMPD3, SRGAP2, TREH, RRP15, SPATA25, SPINT2, SAC3D1, SAP18, PCBP4, AK8, RPL23A, COASY, RAB34, SCYGR1, NUP93, TNFSF13, PTK2B, NDEL1, MED25, ZNRF4, MOB2, TTPAL, ZNF185, BEAN1, SWAP70,
ZFP82, SAFB2, LHPP, DHPS, DENND11, SULT6B1, HAT1, APOE, S100A9, RBM6, MUC16, TEX26, PHKA2, SLURP1, RPS21, RDH12, EXOSC3, GIPC3, SNRNP35, SGTA, ARHGAP1, SAMD4B, GMFG, SLC37A4, MIMS1,
RNMT, ODF2L, OR2B11, PCNX4, RGS4, NTRK1, PSMB10, IER5, HPX, FAM90A23, SMIM43, PLD2, PCBD1, ZNF337, MTAP, TET3, TMED7-TICAM2, LRATD1, ZKSCAN2, PLSCR1, CCDC15, VAMP3, DNAJC1, PTMA, RBM26,
TOR2A, GET3, FBL, SDCBP, ZNF479, UBTD2, LMNB2, C1RL, SUPT7L, GUCA2A, CDKN2A, DLGAP4, KIAA1217, ROCK2, ZNF197, DDTL, GOT1L1, TNFRSF10D, KBTBD11, PIK3C2B, WDR44, TNFRSF17, AWAT2, MS4A5, NES,
RRS1, MBD4, CFAP126, MYOZ1, KNL1, SERPINB3, SERPINB4, PEX26, ZNF594, NPEPPS, GOLGA8M, ZNF395, POC1A, VPS18, NAT8, LTF, KIZ, ZCCHC8, ZNF688, TIAL1, PAG1, TMEM210, SH3BGRL, ING4, FBXL2,
EPHX2, CPNE2, SPACA7, ZAP70, LCN10, CAMK1, CCL16, SLC25A39, RAB11FIP5, NBEAL1, POLGARF, RPAIN, SLC34A3, SSX1, CBR1, CPT1A, ZNF557, MBD3L3, SARS2, PARP4, TOMM5, DCAF12, CHKA, VAMP7, RHOXF2B,
PPL, HMSD, VPS13B, MYCBP2, CNOT8, TMPRSS13, ZNF212, STAT2, THYN1, ACAD8, MAP3K7, FREY1, POLD4, APOA4, MRPL40, TACC1, ZNF394, ZNF551, DNAH12, ENO4, COL26A1, CDH17, DLAT, OR7C2, ZNF354A,
ORAI1, ETS2, GDPGP1, EFEMP2, PLPP6, RPH3A, ATP1B2, MAGIX, CFHR2, SLC25A18, CST7, MEGF10, FCRLB, PRSS21, CPA1, TRIM22, INTU, CLASP2, TMEM31, ACADSB, FAM167A, RBM23, GLYCTK, TRMU, TNRC6A,
TSPO, OR4X1, TULP2, IZUMO1, OR10G8, AOC1, LRRC72, RAET1E, RPGRIP1, PTPRA, TGFB1I1, APEX1, GTF2H2, HIPK3, SPMAP1, TMEM191C, ODF4, PTPN11, SLC2A3, CATIP, COX6B1, MTM1, EOGT, TNS4, SPSB1,
SPEM3, NANS, ZNF569, PBX1, NUDT1, DOT1L, TBL1XR1, RPN1, MRM2, KPNA6, TRIM28, SPDYE21, AKAP17A, RRP8, ILK, ARHGAP44, PLEKHH2, NMRK2, SUB1, METAP2, ATIC, MANBAL, UPB1, OR5C1, NELFCD,
RGS18, EPDR1, ASAH2B, ISG20, IFNL2, GPR33, NICOL1, ZNF714, DIS3L2, COQ6, CRLF2, PSG8, CYP3A4, SMIM44, RPL10L, NTAQ1, DNAAF6, POLR1A, TERF1, LIN9, AURKC, ZNF213, TIGD6, ZNF695, DNPEP,
TREM2, KIF2C, UQCR11, CLTRN, MATCAP2, IL17RA, VDAC2, NSG1, CEPT1, KIAA1328, AS3MT, MYCT1, GADD45GIP1, DECR2, GARIN5B, TUT7, STARD9, GNA14, PPIAL4E, FCHO1, HSD17B3, ZNF324, SULT4A1, WAS, CRAMP1,
ADAMTSL3, BUD31, PIK3R4, OR2A12, TPST1, RABEP2, DDX4, SPPL2A, ZDHHC15, DYRK4, REX1BD, SPESP1-NOX5, TACO1, SCRN2, FCGBP, TYK2, PHF3, HAS3, FOXRED2, RPS6KB2, PRAMEF15, PDZD7, CXXC1, PANK3, GJD3,
MYO1H, NUDT7, HMOX1, PTDSS2, CIITA, PEX19, PLCB4, PRAMEF11, MUC5AC, PRAMEF4, PLA2G4E, PSMB3, B3GNT3, MRI1, PTCD2, ARHGEF15, USP42, CSKMT, UBE2D2, SETSIP, PSG2, TUBA3D, ZNF37A, AQP10, HOMEZ,
NANOS1, NDUFS6, SERPING1, PDPK1, GTF3C6, ATP5MC2, PLOD3, MUCL1, CIBAR1, ACTR3, SYCE1L, PDCD6, MIGA2, MOBP, AGPS, C3AR1, MAPK8, H2AC1, GRHL3, SUPV3L1, COPS4, RPL18A, RFX7, TXNDC2, LMBR1,
SUOX, UGT3A2, DMTF1, TAF1C, CYP11A1, ERVH48-1, RWDD2B, DCAKD, RPL7L1, CLEC18C, GTF2H3, SLC5A11, EIF2B1, FBF1, MAP3K19, RBM5, METAP1, ZNF486, KCTD14, SYT6, BEST2, COL14A1, UBL4B, SLC13A1, IL37,
SRD5A1, NSUN2, CYP4F12, CFTR, TSPAN10, MED19, RPF2, RNF185, FOLR2, SHQ1, SLC25A3, WFDC3, DNTTIP1, ZNF234, IFI30, MCTS1, ABHD4, MTHFD1, DDA1, MUC4, RNF2, SCYGR7, NLRP2, MRPL37, FUZ,
SPTBN2, RAD51, HLTF, ELSPBP1, ZKSCAN1, XRN2, EMP1, SLC52A3, ELP6, SOS1, UPF1, COX19, ZFYVE19, NUDT9, NPIPB9, PIWIL3, SPMIP10, TRAPPC6A, RGPD4, NIP7, MVK, HELLS, A2ML1, PRTN3, DPP7,
SLC30A6, MDFIC, MAPK15, SLC1A6, SELENOW, IHO1, NOSTRIN, APOC1, HM13, NAA20, MED18, CLDN4, HLA-DQA1, IKBKG, SPDYE3, GPR84, PSG9, NME1, MOGAT1, OR52H1, ZSCAN5B, GAS7, POLR1D, SLC25A23, ZNF354B,
SENP1, RIC3, C3, PDPR, EFCAB6, SLC24A1, POC1B, MCM6, PRKD3, CYP26B1, ARL2, CEP170B, SMARCA1, TRANK1, PPP1R12C, VPS9D1, HAUS4, UBE2Q2, NSUN7, LMOD3, NFS1, RAB6D, ZNF560, RAB6A, ACADS,
HAAO, STARD3NL, SPG11, MRPS2, GLS2, GSN, GOPC, RPA3, OR6T1, CCDC25, PRKCSH, ABCA13, KCTD12, ADCY8, MAGEF1, ATP6V0C, TMC2, COX4I1, KRTAP23-1, NEURL1B, EPB41, OR11H2, ODAD3, RGS10, MPZL1,
CCDC121, CLDN10, ZNF556, SRP19, ZDHHC21, AREG, OBP2B, LRRC49, LBP, H2AC6, RHBDD3, PIGQ, NHLRC4, FBXL15, H3C13, COPB2, GMEB2, CEBPZOS, CSTF2T, VPS13D, P2RY12, AAAS, SLC16A3, PABPN1, CHD7,
OR9H1, P2RX2, ZNF791, ZNF678, LTB, MEGF8, MINDY4, OTULIN, KRTAP9-4, KAT6B, AP2M1, CATSPER1, PIGG, ZNF721, CYP21A2, DDX43, CLCF1, KCTD1, OR1D5, EDAR, PDCD6IP, PGPEP1, ADAM9, ETNK2, MINDY3,
MARCHF3, SLC7A4, PCDHB16, ZNF274, P2RX5, MAPK3, KTN1, NADSYN1, PRICKLE1, LRRC61, NBPF14, TRIT1, CWF19L2, FOXN3, LYST, LRRC34, BARD1, CRHR1, CCDC126, TLX3, GFM2, NSA2, DDX11, BRD8, CD1D,
ESCO2, JPT1, USP11, DNAL1, KRTAP10-8, ZMYM6, SPEM2, LIPK, NDC1, PXDNL, PDK4, RABAC1, PTGES2, DUSP28, GALE, FAM3B, FAHD2B, PBK, NPY5R, CBFA2T3, CT47B1, AGO1, ETV6, MUC21, INHBA,
SYN3, TCF7L1, MASP1, TAF1, IFTAP, CXCL8, PAXBP1, ZNF398, EIF4EBP3, L3MBTL1, YPEL3, VKORC1, AKIP1, DENND2B, WDR11, PNPLA6, CABLES1, DHX29, MTREX, DCLRE1C, IL4, RNF146, ELL3, AP1G1, TMEM247,
CSRP1, APOBEC3D, STK24, CFAP161, SERPINA1, KRT84, PRPH2, IRF9, TMIE, ITM2C, OVGP1, HBG1, TRRAP, NDUFB10, BNIP3, UBE2L3, ANK2, TMEM170A, DHX37, TMEM192, KLRC1, OR2L13, GLRX5, ADAM2, DDIT4L,
SPANXN1, ZPBP, GOLGA6L10, AK4, NEK3, CYFIP2, LRRC37B, SLC16A5, RPL31, RTN4R, IL17RD, EPHA1, SMPDL3B, ZNF729, ZP4, ESX1, RHEX, INTS3, ASGR1, CCL18, PPP1R3C, TMEM14C, SMOC1, CD248, HMGCL,
TLE6, ETV4, SPTB, GPN3, SMARCC1, C1QTNF5, EPS8L1, PRUNE2, ICAM4, AP2A2, NCF4, RRP1B, UNC50, COA5, TRPC5, RTL4, SCGB1C2, BOLL, MYZAP, RBAK-RBAKDN, SH2D4B, LY6K, GGTLC3, DIP2B, PI3,
SLC38A1, SIGLEC10, MYO18B, RPL22, ALLC, EYA2, RASSF7, RBM14-RBM4, UQCRHL, PNMA6F, LCK, PHACTR4, IFIT1, PTGDR2, ALKBH6, DAG1, MAF1, BLK, KIF1C-AS1, SET, NPB, ZNF211, NLRP7, ASB13, CCDC144A,
TRIOBP, DDX1, SUPT20HL2, RAB2B, IL27, ATRX, ADAT3, CDK5RAP1, PLEKHA1, DUSP13B, MROH9, PSG3, SLC27A1, OR1R1, RFC4, AKNAD1, CLCC1, YWHAE, ZXDA, STEAP1B, INMT, PRAC2, CEBPA, EDA, MEIOSIN,
RIPK1, TLR2, SPATA20, ZNF605, MRGPRF, CHFR, JADE3, MIX23, FNIP1, PRSS58, FAM162A, ZDHHC1, CKS2, SPAG8, DDX27, FKBP5, IGSF8, SNCAIP, SLC2A5, KCTD2, TAF11L9, TAF11L10, TAF11L8, SLC36A2, STX3,
CCT5, OR10V1, ATPSCKMT, LRRC18, CRTAM, STOML1, HSPA8, TSKU, CNN2, INPPL1, GIMAP1-GIMAP5, BTNL2, CPHXL2, KLHL28, ZMYND8, IFIT1B, H2AC7, EIF3L, SLC36A1, EED, TMC1, PTCD1, SRRM5, USP45, RAB33B,
RNF125, NLRP4, AJAP1, NOL10, NDUFB7, BYSL, POU4F2, TRAF6, PGAP1, L3HYPDH, ZMYND11, NRSN1, SLC25A48, PPP1R9B, ACTL10, ULBP2, EXTL3, GCC1, LIN52, TMSB10, ZC3HAV1, SPATA31G1, KPNA7, SLC39A13, MCM7,
GDPD1, FADD, AQP11, SERPINI1, PDCD10, SH2D3C, SPAG9, NEU2, POLD2, LRRC71, PPP3CC, TTI1, RPRD1B, SPPL2B, LSM7, TRIML2, TMIGD2, ZNF397, ZNF561, DHX38, SPEG, AKR1C1, KLHL32, RASD2, IQCF5,
NPEPL1, GPR148, PRSS53, SOST, HIPK4, MS4A3, ITGA2B, TCTN1, OCRL, ZNF136, TXNDC11, ASS1, BRCA2, TNFSF12-TNFSF13, TUBA3E, ATP5MF, ATP5MF-PTCD1, PRAMEF17, PIH1D1, ALDH16A1, ZNF844, SLC51A, NDUFAF4, TMEM52B, XAF1,
ZDHHC19, ARHGEF39, G3BP1, SCGB1D2, WDR41, TFAM, FCAR, MAFK, RTEL1, ZNF30, ITIH1, PARP8, ALDH7A1, PCOLCE, CCR2, RETREG2, PSG7, PSG5, SMAD5, SLITRK2, PSG11, SMG8, ADRA1B, ROBO2, UNC45B,
ZNF184, CLTA, CHTOP, MRPS11, MRPL46, COG5, EIF5B, SOCS4, INSIG2, NDUFB6, ARHGEF40, EPB41L5, MBLAC1, ZNF146, SAP30, ALAD, RNF220, SERPINH1, ANKRD46, PLEKHG7, ALG14, CELA2A, DUS4L, RRP12, RABL6,
SAFB, POMGNT2, MAP3K8, LCN15, ZNF583, RMND5B, OR10C1, PPA2, INPP5A, SNRPA, EPX, ATP13A3, ANTXR1, TUBB, DNAJA3, FGFR4, GNAI3, CCDC80, OR4A16, MMP24, RPS3, OXSR1, ATP7B, SMARCE1, ALG11,
PAX3, CCL2, TMEM145, BPIFA2, PRKCG, ELAPOR1, IL32, TRMT112, CGB1, AKIRIN2, TFAP2E, MXD3, LGALS1, NPIPA5, STK4, OTOS, WDR43, HOXD4, ASPRV1, ZNF44, PHGDH, AXDND1, IQCN, ARL15, STARD6,
ASCL5, GTF2H1, ADARB1, DNAJC5, HPS5, SNRNP27, RAB40B, COL15A1, PLCH1, SCRN3, CIRSR, MS4A10, KRT78, OR6C4, OTULINL, CSNK2A2IP, PRPF38B, RTF2, TRIM8, OCIAD2, TRIM35, RAD9A, ATXN7L3, SBK2, SETDB1,
ATP4B, PRC1, APLF, ZNF329, TECTB, SELENON, GABRE, NDUFAF2, CAMK2N2, CAP1, PMPCA, ZNF682, ENTR1, CFAP47, DIO2, LCLAT1, CCNL2, LZIC, MTUS1, ATL3, KIAA1191, NMNAT1, BIRC6, TIRAP, STIL,
FAM162B, TIMM10, AP3B2, SLC25A30, SAR1A, G6PC3, PINLYP, SGO1, ITGB6, RAI2, USP25, PROCA1, KIAA1549L, CCDC167, MC3R, PELP1, KRT32, SCNN1A, TGM1, GALP, SIGLEC6, ARG2, UBR7, ZNF235, MSN,
MACROD1, DOCK1, ACSF2, FHAD1, CPSF4, DDN, LDHD, PPM1H, ILF2, PYHIN1, GET1, ACTR3B, CCDC8, OR5M10, TAS2R16, RNF167, ZBTB45, NDUFS2, SLC25A11, GALNTL6, PMFBP1, CD1E, NCKAP1L, CEP290, TMTC3,
DRC3, DEPTOR, FAM236C, CCL20, SYT10, ENKUR, ALDH3A1, FERMT2, FTMT, CHRNG, COPS7B, ANKIB1, GUCY1A1, TMEM258, RANBP3L, FEN1, SIRAL2, SIAH2, TNPO2, CNIH2, FAM90A7, FAM90A11, FAM90A24, FAM90A22, TACR1,
SEC63, PLCL1, IL12B, CSNK2B, RTP2, NKTR, FAM90A12, EGF, SPATA16, MAP4K2, ARHGEF19, C1QTNF8, SYCE1, ENSA, SRPX, TNFRSF8, IER3IP1, EGFL6, AKR1B15, TBPL1, PPP1R3A, AKAP12, DGCR6L, ZNF600, LCE1D,
DEPDC4, IGFL3, PGRMC2, OR10H4, APOC3, HHATL, MAGEA11, ZBTB26, VSIG1, ITGA8, ERGIC2, RIMKLB, PRAMEF14, CCNH, RGPD1, ACOT2, PRAMEF13, FAM149A, RAB25, SPAG17, LIN28B, CADPS2, PTPN18, CBLL1, DND1,
SHARPIN, LMTK3, DISC1, ABCG4, TNFRSF18, CASP14, GLIPR1L2, SLC35D4, SLC4A1AP, PARD6B, ANKRD34B, OSBPL3, PEX39, ROS1, KLHL3, SCN3B, IL1A, ERICH3, HNRNPUL1, MS4A12, SLC3A2, ASB8, WDR12, LGALS16, PATE1,
PRAP1, SUMF2, ARRDC5, NDUFS5, SACS, MRPL36, VGF, MBOAT4, MMP28, GRXCR2, TMEM25, PIGS, BAD, CBLL2, LYPD8, OR2T10, KCNC1, PAFAH1B3, NEMF, ZBTB34, MYC, THEMIS2, STAB2, CDK10, ADAMTSL2,
EP400, PDLIM7, TRIM13, SLC6A18, TAOK1, ZDHHC18, IL12RB1, RANBP2, RPS6, SPMIP9, TCERG1L, CSF3R, SPESP1, COMMD4, ZNF738, PSMD6, ZNF646, GOLGB1, FOSB, MRFAP1L1, TMED10, MBLAC2, ZFP3, GPD1, ACBD3,
KRT12, POC5, STAG2, CRYZL1, HIPK1, KRT83, FCRL6, MRPL1, NTN1, MPLKIP, REEP1, ANKRD9, NAXD, TRABD2A, AMIGO2, NEK5, PAQR4, ETV1, RO60, CIMAP1A, CNRIP1, TARS2, ATAD3A, FUCA2, ZIK1,
FZD7, SPOP, MAGEB17, CARD6, YIF1A, WFDC2, NME7, BLZF1, HIRA, RGSL1, PIF1, TMF1, FRMD5, CACNA1S, UNC13A, MMS22L, GTF3C3, MIS18A, CLEC2L, PIK3CB, PROSER2, NBPF11, DVL3, MAJIN, PNKP,
ZMAT2, NTSR2, ATG4A, XPC, LSM3, ZFP14, MOGAT2, TC2N, TTC4, MIB1, CA5A, SNX31, CD33, NAPSA, MAP1LC3C, OR6K6, SMIM40, FAF2, SNRPG, SLC16A4, STAMBPL1, PTS, C1QTNF9B, NUTM2G, BCAS3,
TOMM34, WLS, SLC2A9, ABHD5, SUPT16H, ULK3, L3MBTL3, ADTRP, AURKA, FAM110D, FTCD, ABHD16A, MCHR1, ANKRD13C, CAND2, CT47A4, CT47A3, CT47A2, CT47A1, CT47A9, CT47A8, DNAJC5B, CT47A6, CT47A5, CT47A12,
CT47A11, CT47A10, ZGLP1, IKZF5, HLA-E, SPECC1L, LARGE2, ARMCX6, FTSJ3, RIBC1, VWA3B, BLVRA, UMAD1, NANOS2, MAGEB6, OCIAD1, TDRD1, ABHD14A, SFTPD, CFAP74, CBY1, PIP5KL1, RSPH10B2, USP17L7, TMEM176B,
VANGL2, MS4A4A, H2BC3, TXNDC15, AGFG1, FBXW2, ATP6V1F, OR2AT4, PRKCI, DMXL1, OR14J1, ZG16, MOB1B, PRDX4, ZNF253, SEM1, ATP5MGL, BCCIP, TP53I13, PSMB11, GPER1, CLEC3A, MUC3B, JAK3, NFATC2IP,
HOOK2, CNPY3, CMPK1, TIPIN, UBA52, SORD, DRG2, KRT27, WSCD2, VHL, KXD1, CLPP, PRX, DUSP3, SHLD1, EFHD1, BNIP1, CLDN14, DRC2, UBB, MLF2, OR6Q1, PPP1R15A, MARCHF2, RABGEF1,
AKR1A1, RITA1, PKD1L2, SYPL2, ZNF480, MYL7, CRB3, ZNF282, ZNF724, COPS3, ZDHHC22, PLBD2, CACNB3, KPNA2, CD70, LRRC37A2, REC8, MORC3, EPN2, NDUFAF1, NUDT10, CEP295, MBNL1, RBMX2, ZNF460,
OTOA, FZR1, MAVS, PIAS2, G3BP2, MAGEB16, ECSIT, FKBPL, TYMS, TEX14, RAD51C, VIL1, TMEM109, SLC25A41, DNAI1, AGK, IGBP1C, SLC61A1, FAM221B, CCDC97, TOLLIP, MARCHF5, ZNF347, CCT6A, SLC30A5,
TMEM147, ZNF251, PSPH, GLE1, BCAP29, ABR, NUS1, PLBD1, SUMF1, CASP8AP2, MKRN2, PNN, ISCA2, CBLN3, PLEKHA6, DUS2, DERL2, PTTG1IP, KRTAP9-7, C1S, VGLL4, GTF3C1, GATD3, CLINT1, TIMELESS,
TFF3, NBPF15, RPS10, SLC25A1, RPS10-NUDT3, TUBA8, RNF187, TLNRD1, PARP14, MTERF4, RRAD, ZNF780B, SPATA31C2, ERBIN, ZFHX2, SLC51B, DCUN1D1, PTP4A1, PLPBP, GRK6, AIFM3, KIF12, PROB1, RAD9B, HIGD2A,
DIABLO, ZNF564, TOP2A, ZNF440, TTC9B, MRPL48, ABHD17C, PCDHA6, CYP4X1, POU5F1, ZNF517, TMEM41A, CYTH4, NOP2, OPCML, SYAP1, TMCC1, ZNF263, BUB3, POTEF, AP4M1, AGMAT, BICD2, EFR3B, PAPPA2,
PRMT6, MPV17L2, FBXO32, TPK1, GALR2, LRCH3, ING3, OTUD5, IDI2, HUS1B, CCDC51, ST3GAL4, RUSF1, CLEC20A, NPC2, DNPH1, GCSAML, MCM5, IQCE, CALR3, ATP6V0A2, NQO1, FSTL3, BTBD10, HNRNPM,
PKN3, HLCS, IZUMO4, MOB3A, COPE, GXYLT1, CRYM, FLNB, CRYGB, TTPA, RAB10, CDK5R1, MZB1, ACOT11, RAX2, RNF225, OR6J1, TIAM1, HEATR3, SOX3, GAS6, GABRQ, ARHGEF2, CDC42SE1, TOMM20,
ZNF586, CREB3L3, CDH10, ZNF474, ZNF677, PRDX1, MX1, SGK3, ZNF92, ID4, DNAH8, VPREB3, FXYD4, A1BG, PALS1, CEP192, LALBA, WDR76, PRAMEF6, ZNF48, OLIG3, MRPL54, CRB1, ADCK1, TMEM26,
ABCC9, ARF6, ZNF578, ARC, OTULIN-DT, TEX53, ABHD3, NAPRT, VMP1, NACA, PTRH2, ATAD2, NLRC4, LIMS1, VPREB1, LCMT1, TEX44, CCDC194, PCGF2, VNN2, SPAG1, PRAMEF1, PRAMEF2, FSD2, OR10A2,
SLC16A13, FPGT-TNNI3K, OR2M2, MKNK2, CCL22, ZNF675, EDDM3B, JAGN1, PIMREG, CECR2, CSAG2, MBD3L5, RPL6, PKN2, TAF2, SCEL, C1QBP, NBEAL2, SYCP2, KHDC1L, SORBS3, MED24, CBX5, HPN, LGR6,
NUDT19, RNF31, NFE2L2, LCT, LY6G6F, BHLHA9, LY6G6F-LY6G6D, LBHD2, TRIM59, ALDH6A1, GALNT6, CLEC3B, CTRB1, PDP2, ST6GALNAC1, FDX2, MYOCOS, NPIPB13, WASL-DT, SSU72L3, SSU72L5, IPO7, YIPF2, TIMM29, LPCAT2,
CPA4, FAM227A, FANCD2OS, KRT79, S100A5, OGG1, DDX19A, RPL11, MINDY1, ARMC5, TMPRSS6, ATP5MC1, DNAAF19, ALG2, SMYD1, MDP1, SAXO1, IRF1, SOAT1, CMC4, CTTN, GABBR2, SENP2, A4GALT, LYSMD3,
ADGRV1, SCNN1G, TRIM49C, MRAS, OR13A1, PKD1L3, GUK1, ZNF280A, SRGN, AOC2, OTOP3, IFT172, EEF1A1, CLPSL1, SYS1, HNRNPH3, IL17F, RGS3, THTPA, SPIRE2, PSMA4, ZNF716, GOLGA6L9, NDUFAF3, EEF1AKMT4-ECE2,
PKNOX2, ATG5, GAGE10, RCSD1, VASN, HPS6, NANOG, SYCP2L, OR2A1, BCAN, RSAD2, PCCB, DDX39A, RNF103-CHMP3, ZRSR2, SGSM1, PCNX3, CAMLG, TBX1, PDCD1, NPRL3, SFXN3, MCCC2, ARID3A, ELAC1,
DENND10, IFIT2, WDR64, LAMB1, HSD17B1, GALNT15, ANXA2, SLC22A9, TMEM191B, NHSL2, BSG, THAP3, IFT140, PIK3C3, CTSA, LRRC7, TMEM204, ERP29, FAM9A, DCUN1D5, LAMC3, TAS2R5, NKX2-6, PSME3, ARMC10,
AOPEP, ZNF843, CXCL11, NKIRAS2, ZCCHC10, SHISA4, SLC10A5, SPACA4, TJP3, SLC25A45, NCMAP, ARLN, PHF20, CNBP, CUZD1, NHEJ1, BARX2, SCAF11, FAM90A26, RASAL1, NACA2, CHRFAM7A, CANX, CRK, GPATCH1

Set: ZBTB12
zinc finger and BTB domain containing 12.  (NCBI Entrez Gene Database, 221527)
Link: https://ncbi.nlm.nih.gov/gene/221527
